# Boreoeutheria

Organism: Rattus norvegicus
Source: miEAA, MirGeneDB node locus precursor

microRNAs (1):
rno-mir-370
